Organism: Homo sapiens
Source: ChEA3 tissue library, pancreas
Content: genes co-expressed with the factor in samples of this tissue

Co-expressed genes (300):
ZBTB9, RP11-23J9.7, TWNK, NEMP1, DNAJC11, HEATR1, NOLC1, IMMT, GEMIN4, MCTS2, WDCP, AC069282.6, NSUN2, GEMIN5, PCYT1A, NUP160, PPRC1, ZMYM1, ERLIN1, PDCD11, POFUT1, URB2, DHX33, TSR1, EIF4G1,
CTAGE7P, ZNF239, WDR75, ATIC, IGLV5-52, MTOR, POLR1B, EXOSC10, SLC5A6, XPO5, TMEM185B, SNRNP200, TOPBP1, PFAS, IPO7, NDC1, SLC35F2, AMMECR1L, RYK, CDC7, PHF13, RPUSD4, MARS2, FIGNL1, PAK2,
ANAPC1, KPNB1, ENTR1, ZFP69B, CKAP5, CTPS1, LRPPRC, PRMT3, MSH2, UTP20, RP3-468K18.6, USP39, INTS4, CSTF2, FAM53A, ZNF878, PCOLCE2, UNG, SLC7A6, NOP2, ALKBH8, MSTO2P, SNX18P7, ECT2, ZNF354A,
NUP205, TSSK5P, OSTCP1, EPOP, TYMS, HASPIN, NKRF, CBL, RBAK, GCN1, DLK2, EFTUD2, PRMT5, TNPO3, NOL6, NUP188, USP10, ASXL1, ABCF2, NCAPD3, MTHFD1L, IARS2, ARHGAP19, DNAAF5, CENPI,
TAF5, HNRNPU, GSPT1, GARS1, RFWD3, TRIP13, TM9SF4, FBXW11P1, PRKDC, TIMELESS, FAF2, ULBP3, ZIC5, UTP14A, XPO1, NUP107, XPOT, SPAG5, JADE3, XPO6, C1QL4, PSAT1, SMYD5, NCAPG2, TMEM81,
SBK3, CCNE1, SLC38A2, ZW10, SSRP1, USP28, PPP2R5D, NBPF8, MYBBP1A, SCML2, SLC25A1P5, U2AF2, PIP5K1A, SYNCRIP, DLX4, CCT5, DLX2, RAD54L, MELK, POGLUT3, SH2D5, PALB2, HNRNPA2B1, HEATR6, NUP98,
FMNL2, CABLES2, SPDL1, DPH2, IPO11, TBCE, CSPG5, GNL3LP1, E2F3, CENPO, DROSHA, DDX31, BUB1B, MSANTD2, HSPD1, HARS2, CDCA7, NUP153, PSRC1, MAT2A, CDC25A, MCM2, AC011290.5, RP11-496I2.5, STIP1,
ERCC6L, TMPO, GOLGA8H, KPNA4, ZC3HC1, CACHD1, MTA2, CCT6A, PPAT, LAS1L, BUB1, VIM, RP11-562I5.1, ADAM17, KIF4A, KIF2C, DESI2, ETV5, NUP85, CAP2, NOC3L, SLC71A2, CCT3, WDR5, DPAGT1,
ORC1, CRIM1, RP11-723O4.3, ZNF217, RCC1, NAT10, UBQLN4, HSP90AB1, NEDD1, PRAME, DLAT, CDCA5, MTRR, CERS2, BUD13, RPA1, BYSL, DNA2, CBX1, HNRNPAB, AIFM1, ZNF182, DEPDC7, ZNF449, CEP85,
WRAP53, MMS19, EIF3B, ARMC12, CYB5B, SEPTIN10, NCEH1, MCMBP, KIF23, ZNF343, ODF2, CCT2, METAP1D, NCAPH, RACGAP1, RNF182, SHC1, EGFR, AFG2B, B4GALNT1, DENR, HNRNPH1, GART, MFN2, CDCA8,
DEPDC1, CAD, STOX1, TPX2, RRP1B, KPNA1, LRFN1, UCK2, MCIDAS, CDK2, ZNF146, MTMR1, DDIAS, CIP2A, LIN9, NUP155, C5orf22, CNOT6, INTS7, RUMY4, DUXAP8, CDCA7L, RUMY1, STIL, C18orf54,
LRRC46, KIF24, IDE, RGS20, FOXK2, PAICS, HNRNPA1P49, ATP5MF-PTCD1, CCN1, LARP4, TMEM123, NFYA, CS, TRIP12, PARP1, ANLN, RBM14, ZNF416, RP11-45M22.4, ARHGAP11A, MYBL1, DDX21, ANAPC7, FAM86JP, SF3B3

Transcription factor: ZNF202 (zinc finger protein 202)
